Gene set: Heart Diseases
Species: Homo sapiens
Database: Enrichr library PhenGenI Association 2021
Set type: genes mapped to variants associated with a trait
Resource: https://www.ncbi.nlm.nih.gov/gap/phegeni

Genes (49):
- TNFAIP3 (TNF alpha induced protein 3)
- ADGRF5 (adhesion G protein-coupled receptor F5)
- RPS15P6 (ribosomal protein S15 pseudogene 6)
- FHIT (fragile histidine triad diadenosine triphosphatase)
- MCL1 (MCL1 apoptosis regulator, BCL2 family member)
- LSM1P1 (LSM1 pseudogene 1)
- UBA52P1 (ubiquitin A-52 residue ribosomal protein fusion product 1 pseudogene 1)
- MAT2B (methionine adenosyltransferase 2 non-catalytic beta subunit)
- RPL39P30 (ribosomal protein L39 pseudogene 30)
- MIR1233-2 (microRNA 1233-2)
- OR5P1P (olfactory receptor family 5 subfamily P member 1 pseudogene)
- BTF3L4P3 (basic transcription factor 3 like 4 pseudogene 3)
- MYH7B (myosin heavy chain 7B)
- CNTLN (centlein)
- LMAN1 (lectin, mannose binding 1)
- ZDHHC9 (zDHHC palmitoyltransferase 9)
- HMGB1P47 (high mobility group box 1 pseudogene 47)
- GAS2 (growth arrest specific 2)
- CFAP20DC-AS1 (CFAP20DC antisense RNA 1)
- PLXDC2 (plexin domain containing 2)
- SYNPR (synaptoporin)
- OR5P4P (olfactory receptor family 5 subfamily P member 4 pseudogene)
- PKP1 (plakophilin 1)
- RPL31P42 (ribosomal protein L31 pseudogene 42)
- GBP5 (guanylate binding protein 5)
- PRR15 (proline rich 15)
- HSPA12A (heat shock protein family A (Hsp70) member 12A)
- ZNF646P1 (zinc finger protein 646 pseudogene 1)
- LINC00558 (long independently transcribed non-coding RNA 558)
- RPL39P27 (ribosomal protein L39 pseudogene 27)
- KRAS (KRas proto-oncogene, GTPase)
- ZNF438 (zinc finger protein 438)
- FOXL1 (forkhead box L1)
- KATNBL1P4 (katanin regulatory subunit B1 like 1 pseudogene 4)
- SYNPR-AS1 (SYNPR antisense RNA 1)
- TRPS1 (transcriptional repressor GATA binding 1)
- SORCS2 (sortilin related VPS10 domain containing receptor 2)
- CCBE1 (collagen and calcium binding EGF domains 1)
- ENSA (endosulfine alpha)
- MIR148A (microRNA 148a)
- VN2R2P (vomeronasal 2 receptor 2, pseudogene)
- SVIL2P (supervillin family member 2, pseudogene)
- LINC00536 (long independently transcribed non-coding RNA 536)
- TMSB4XP3 (TMSB4X pseudogene 3)
- STX18-AS1 (STX18 antisense RNA 1 (head to head))
- GJD2 (gap junction protein delta 2)
- GBP6 (guanylate binding protein family member 6)
- SASH3 (SAM and SH3 domain containing 3)
- ZNF354A (zinc finger protein 354A)
